# embryonic/larval abdominal 7-8 intersegmental apodeme

Organism: Drosophila melanogaster
Source: Alliance of Genome Resources curated wild-type expression

Larval apodeme found at the boundary between segments A7 and A8 (Campos-Ortega and Hartenstein, 1997).

Genes expressed here (1):
- alien (alien): (embryonic stage, protein expression) PMID:8817453

Identifier: FBbt:00001015
Parent terms: is a embryonic/larval A1-7 intersegmental apodeme
